Organism: Homo sapiens
Source: Harmonizome
Sets of proteins targeted by drugs by data aggregation

ADCYAP1, ABCB1 (ANTIPARASITIC AGENT)
AR (ETHOFUMESATE)
AKR1C3 (BACCHARIN)
BDKRB2 (NG291)
KDM4E, BAZ2B, KDM4A, EHMT2 (2-MERCAPTONICOTINIC ACID)
ALDH1A1, NFE2L2 (E1501)
AR (BUTONATE)
ABHD6 (WWL70)
BCR, ABL1, SRC (VODOBATINIB)
PPARD, BAZ2B, VDR, AR (IDEBENONE)
XDH (OTERACIL POTASSIUM)
VDR, NFE2L2, CYP3A4, AR (PHOSALONE; A member of the class of 1,3-benzoxazoles carrying a [(diethoxyphosphorothioyl)sulfanyl]methyl group at the nitrogen atom, an oxo group at position 2 and a chloro group at position 6. It is an organothiophosphate insecticide. (Chemical Entities of Biological Interest Ontology, CHEBI_8121))
ARRB1, SLCO1B1, GLP1R (DULAGLUTIDE)
MERTK, TYRO3, AXL (LDC1267)
ANPEP (OPIORPHIN)
AGTR1 (CL-329167)
AR (CETALKONIUM CHLORIDE)
MMP9, MMP2 (SB-3CT)
ABCC1, ALDH1A1 (TIOPRONIN)
AR (ARD-69)
ADRA1B (MAMBA TOXIN CM-3)
HTR1A, DRD2, ALDH1A1, NFE2L2, EHMT2 (BUSPIRONE; An azaspiro compound that is 8-azaspiro[4.5]decane-7,9-dione substituted at the nitrogen atom by a 4-(piperazin-1-yl)butyl group which in turn is substituted by a pyrimidin-2-yl group at the nitrogen atom. (Chemical Entities of Biological Interest Ontology, CHEBI_3223))
HSPB1, PPARD, NFE2L2, AR (ALPHA-TERTHIENYL)
SLC32A1, ABAT, GABBR1 (VIGABATRIN)
ADORA2B, ADORA1, ADORA3, ADORA2A (HEMADO)
NR3C2, AR (FLUDROCORTISONE; A mineralocorticoid that has formula C21H29FO5. (Chemical Entities of Biological Interest Ontology, CHEBI_50885))
ASIC1 (MAMBALGIN-1)
ABCA1 (PROBUCOL)
DCPS (D-157495)
BDKRB1 (B-9958)

Collection: DGIdb Drug Targets 2026
